Organism: Homo sapiens
Source: Enrichr library DisGeNET
Set type: genes associated with a disease
Resource: https://www.disgenet.org

Genes (32):
NSMCE2 ARCN1 CANT1 RMRP COL2A1 ATP7A LIFR PITX1 MMP13 SKI COL11A2 LRP5 ZMPSTE24 ABCC9 SBDS ACVR1 GLB1 ANKH MMP2 MMP9 ARSB HSPG2 LMNA GALNS MATN3
GNPTAB XYLT1 CCN6 SLC39A13 PCYT1A CTNS WDR19

Set: Metaphyseal widening
